Organism: Drosophila melanogaster
Source: Gene Ontology annotations
Aspect: molecular function
Evidence codes: IDA direct assay; IEA electronic annotation; IMP mutant phenotype

Genes annotated directly (2):
- Su(var)3-9 (Suppressor of variegation 3-9): enables, IDA PMID:15035645; IMP PMID:15574598
- G9a (G9a): enables, IDA PMID:16963494; IEA

GO term: histone H3K9 dimethyltransferase activity
Catalysis of the reaction: L-lysyl9-[histone H3] + 2 S-adenosyl-L-methionine = 2 H+ + N6,N6-dimethyl-L-lysyl9-[histone H3] + 2 S-adenosyl-L-homocysteine. This reaction is the successive addition of two methyl groups to the unmethylated lysine residue at position 9 of histone H3, producing histone H3K9me2.
Identifier: GO:0140942
Synonyms: histone H3K9 dimethylase activity; histone H3K9 mono/dimethylase activity; histone lysine N-dimethyltransferase activity (H3-K9 specific)
Parent terms: is a histone H3K9 methyltransferase activity
